# positive regulation of podosome assembly

Organism: Macaca mulatta
Source: Gene Ontology annotations
Aspect: biological process
Evidence codes: IEA electronic annotation

Any process that activates or increases the rate or extent of podosome assembly.

Genes annotated directly: involved in, IEA (4):
FSCN1, CSF2, TNF, IL5

Identifier: GO:0071803
Synonyms: up regulation of podosome assembly; up-regulation of podosome assembly; upregulation of podosome assembly
Parent terms: is a positive regulation of protein-containing complex assembly; is a regulation of podosome assembly; is a positive regulation of plasma membrane bounded cell projection assembly
Regulates: positively regulates podosome assembly
